Gene set: RHOXF1-AS1
Species: Homo sapiens
Database: Enrichr library lncHUB lncRNA Co-Expression
Set type: genes whose expression correlates most with the named gene across public RNA-seq samples
Resource: https://amp.pharm.mssm.edu/lnchub/

Genes (100):
ACER2 ACSM6 ADAD2 ADGRF1 ADIRF ALG1L1P ALS2CL ANKRD65 AOC2 AQP3 ARHGAP23 ARHGEF19 ASCC2 BCAT2 BLCAP BMP3 BTBD16 CAPN1 CAPNS2 CARD6 CBY2 CDC42BPG CDH26 CLDN1 CLMB
CROT CTSH CXCL17 CYP4B1 EFHD2 ELF3 ENTPD3 ESRP2 EVPL EVPLL F11R FBXO27 FOXQ1 FXYD3 GDPD3 GJB7 GRHL3 HES1 HPGD HS3ST6 ID1 IKZF2 JRK KLF5 KRT15
KRT19 KRT7 METAP1 MKRN2OS MOB3C MPZL2 NECTIN1 NECTIN4 NHSL3 OR5M11 PADI3 PEX13 PLA2G2F PM20D1 PPARG PRRG2 PSCA RAPGEFL1 RARG RHBDL2 RHOV S100A11 SCNN1B SCPEP1 SDC1
SEMA3F SMAD3 SNCG SNX31 SPINT1 SPMIP8 SPTSSB SSH3 SYT8 SYTL1 TACSTD2 TBX6 TMEM40 TMPRSS4 TNFAIP2 TNFRSF21 UPK1A UPK1B UPK2 VGLL1 VSIG2 WNT7B ZBTB7C ZNF440 ZSCAN4
